Cell type: Bone cell, Embryo
Species: Mus musculus
Database: CellMarker 2.0
Cell Ontology: CL:0001035
Papers: Single cell RNA-sequencing reveals cellular heterogeneity and trajectories of lineage specification during murine embryonic limb development. Matrix biology : journal of the International Society for Matrix Biology 2019 (PMID 31874220)
Tissue: Embryo
Condition: normal

Marker genes (2):
- Col1a1 (collagen, type I, alpha 1): experiment (PMID 31874220)
- Runx2 (runt related transcription factor 2): experiment (PMID 31874220)
